# retinyl-palmitate esterase activity

Organism: Caenorhabditis elegans
Source: Gene Ontology annotations
Aspect: molecular function
Evidence codes: IEA electronic annotation

Catalysis of the reaction: retinyl palmitate + H2O = retinol + palmitate + H+.

Genes annotated directly (2):
- D1054.1 (PNPLA domain-containing protein): enables, IEA
- B0524.2 (PNPLA domain-containing protein): enables, IEA

Identifier: GO:0050253
Parent terms: is a carboxylic ester hydrolase activity
